ZNF22-AS1 (Homo sapiens): relations recorded in MSigDB transcription factor motif sets

ZNF22-AS1 has its expression controlled by ELK1; ETS1; GABPA; GABPB1; GABPB2; HNF1A.